Gene list: AKT3
Species: Homo sapiens
Database: Enrichr library BioPlex 2017
Set type: proteins that physically interact with the named protein or belong to its complex
Resource: http://bioplex.hms.harvard.edu/

Genes (13):
AKT1, CDC37, FKBP5, HSP90AA1, HSP90AA4P, HSP90AA5P, HSP90AB1, HSP90AB3P, HSP90AB4P, PIANP, PRMT6, SNX8, TOX2
